Organism: Homo sapiens
Source: Harmonizome dataset Kinase Library Serine Threonine Kinome Atlas
Set type: kinase
Association: substrate-kinase associations from high-thorughput phosphoproteomics data
Measurement: protein phosphorylation by PSPA

Genes (100):
LARP7, TTN, NCOR1, RIPOR2, LUC7L3, TUT1, LYST, KATNB1, PRICKLE3, CELF1, CEP68, CACNA1D, NOL9, DICER1, PARP10, SENP6, TSC22D2, KATNA1, IRS2, ANKRD17, ANKRD34A, ARHGEF12, RBM5, SPECC1L, FGD1,
GOLGA5, DNMBP, GCFC2, MIGA2, ZNF687, CDKL5, KAT6A, ANO6, LPIN2, LPIN3, PRRC2B, RANBP1, PLEKHA6, SNRK, SRF, AKAP8, UCK1, AHNAK, CLTA, AFDN, APMAP, MEX3B, RER1, GPATCH8, BEND3,
ITGAM, WDR47, GCH1, PALM, SPIRE2, TRAPPC12, SRCAP, XPC, SRRM2, CUX1, ACADVL, COMT, FBXO46, FGA, GSDMD, SORBS1, SORBS2, MGA, WDR13, RAB27A, SMARCC2, RIF1, AFF4, TAGAP, HSPB7,
PDCD4, C16orf54, TPH1, MARVELD3, TOP2B, NET1, MTCL1, BEGAIN, ATG4D, MLF1, TTC4, STAG1, NUMB, NEFL, AIDA, AKAP11, PRAM1, BMP2K, PUS1, CDC25B, GEMIN4, TTF1, MST1R, TNS2, ZFP36L1

Gene set: CDC7
cell division cycle 7. This gene encodes a cell division cycle protein with kinase activity that is critical for the G1/S transition. The yeast homolog is also essential for initiation of DNA replication as cell division occurs. Overexpression of this gene product may be associated with neoplastic transformation for some tumors. Multiple alternatively spliced transcript variants that encode the same protein have been detected. [provided by RefSeq, Aug 2008] (NCBI Entrez Gene Database, 8317)
